Gene list: PMC2759974__F1
Species: Homo sapiens
Database: Harmonizome dataset PFOCR Pathway Figure Associations 2023
Description: MMTV mouse models and the diagnostic values of MMTV-like sequences in human breast cancer (Pathway Figure Optical Character Recognition, )
Study: PMC2759974
Link: https://pfocr.wikipathways.org/figures/PMC2759974__F1.html
Set type: pathway

Genes (10):
APC CDC25A CDK4 DHFR DMP1 FOS GSK3B JUN MDM2 WNT1
